menaquinone biosynthetic process
Xenopus laevis, Gene Ontology annotations

The chemical reactions and pathways resulting in the formation of any of the menaquinones. Structurally, menaquinones consist of a methylated naphthoquinone ring structure and side chains composed of a variable number of unsaturated isoprenoid residues. Menaquinones that have vitamin K activity and are known as vitamin K2.

Identifier: GO:0009234
Synonyms: menaquinone anabolism; menaquinone biosynthesis; menaquinone formation; menaquinone synthesis; menatetrenone biosynthesis; menatetrenone biosynthetic process
Parent terms: is a menaquinone metabolic process; is a ketone biosynthetic process
Aspect: biological process
Evidence codes: IEA electronic annotation

Genes annotated directly (2):
- ubiad1.L (UbiA prenyltransferase domain containing 1 L homeolog): acts upstream of or within, IEA
- ubiad1.S (UbiA prenyltransferase domain containing 1 S homeolog): acts upstream of or within, IEA
